Organism: Macaca mulatta
Source: Gene Ontology annotations
Aspect: biological process
Evidence codes: IEA electronic annotation

Genes annotated directly: involved in, IEA (4):
ABCA2, ARV1, NUS1, TMEM97

Further genes annotated to more specific terms (4):
ANXA2, LDLRAP1, PCSK9, SCP2

GO term: regulation of intracellular cholesterol transport
Any process that modulates the frequency, rate or extent of the directed movement of cholesterol within cells.
Identifier: GO:0032383
Parent terms: is a regulation of cholesterol transport; is a regulation of intracellular sterol transport
Regulates: regulates intracellular cholesterol transport
Child terms with annotated genes: negative regulation of intracellular cholesterol transport (1); positive regulation of intracellular cholesterol transport (3)
